Organism: Mus musculus (genes given as human orthologs)
Source: Harmonizome dataset Allen Brain Atlas Adult Mouse Brain Tissue Gene Expression Profiles
Set type: tissue
Association: gene-tissue associations by differential expression of gene across tissues
Measurement: gene expression by in situ hybridization

High expression (423):
GALNT5, ZNF655, CLDND2, IFI44L, TYW1, EEF2KMT, SERINC4, ARMC2, WFDC5, LILRB4, TFAP2E, PTGES3L, OR4M1, CLEC4G, EBF2, C1D, SYT6, NRXN1, TP73, ANKRD2, SLC22A24, COL22A1, C4orf33, KLHL25, PMCH,
TRPM5, TNFRSF13C, EPO, UCN3, RINL, UGT3A1, TRIM55, MCEMP1, TMEM179B, PPAN, NENF, ALDH3B1, NDFIP1, EBNA1BP2, BCAP29, MARCHF3, POF1B, EPPIN-WFDC6, MRPL46, DOCK6, FOXM1, USPL1, ZNF711, OR2T8, TOPORS,
PUDP, IBA57, ADAM21, CTH, HOGA1, SETD1A, GALR1, C14orf39, ITGB6, LIMK1, FCRL5, ATXN1, ADCY7, PSPN, MAGOHB, ZNF726, PUS3, TLR9, DOCK2, TBC1D16, SYCE3, PROM1, SELP, CDK18, TLX2,
RXFP3, DGKA, RNF224, RING1, PUS7, GPX1, RBM27, ZBTB33, MARVELD2, RAB31, LENG9, FEN1, HCRT, SPEF2, TFR2, SLC9B2, CRYGD, ADGRG2, HSPE1, XIRP2, SHC1, CUTC, ITGAM, EMC8, TAF1A,
ZNF35, SETD5, CD79B, NAGS, HOXD4, AP4M1, BTNL2, PTER, IL27RA, RAB27B, FAIM2, RALB, NEUROG3, SLC1A4, ZSCAN20, GPR55, FER1L5, SNX31, FEZF1, AP1S3, RBM12, SLA2, RGS9BP, CLK3, SYPL2,
BRD1, VAX1, LHFPL4, BICDL2, BPI, REG4, RBBP9, OR4K5, SUSD3, MMRN1, TMEM86A, CPT1B, CDX1, IL18RAP, GLIPR2, OIT3, IL2RG, DOCK7, TRH, WNT3A, IL10, MIS12, CPSF4, CEP68, ZBTB5,
PEX3, SHCBP1L, NEO1, TBL3, MFSD2A, FAM53A, MRM3, XPO1, FAM221B, AGXT2, KMT2B, CLEC1B, TOX4, FRMD8, MYG1, FAM8A1, RNASE13, NPBWR1, SEMA4D, NKAIN2, DDX55, ZC3H12D, CLEC4M, EIF4EBP1, HMGCLL1,
SIM1, ANKRD45, RIPPLY2, SYCP3, UGT1A4, GALR2, TUBAL3, MCM4, USH2A, RIPK1, GRAMD1A, SLC44A2, CDH23, PDS5B, UGT2A2, SLC10A1, USP34, SLC28A3, FRMPD2, NR2C1, PCDH8, LRIF1, ESR1, CDC27, MRM2,
PHKA1, EDA2R, FAIM, MPZL1, PLEKHA3, MB, ADGRG1, UGT2B7, SDHAF2, RPF2, ZNF488, XPC, CMTR1, GOLGA7, OTP, OBSCN, IRAK1BP1, COLEC11, NUP205, ALDH1B1, ZMYM5, PCDH18, SPATA9, ARHGAP4, CDC42EP2,
PDE6B, CHRNA10, ARHGAP27, FGF2, ITGAD, OXT, AAMP, ARX, ZNF773, PAFAH1B2, ESR2, ERGIC2, PEX12, PCDH17, EEF1D, GPR62, CLCF1, CCDC182, YDJC, FSTL5, SLC30A5, TAC3, SMAD5, NECTIN2, RARRES1,
NT5C1B, BMP2K, ADAMTS18, STX11, GART, PITHD1, ZNF383, GGA2, TAGLN2, SLC35F2, DICER1, TPO, PDGFRA, MSX2, TNFRSF8, RAB5A, PLAUR, TCHHL1, LRRC10, NEUROD4, ARMC12, RPL27, RPS15, PAPLN, ECEL1,
SEMA4F, TMED1, MTTP, TENT5A, TERF2, CAPN6, MAP1S, ALOX15, GPR17, C1orf174, HSD17B6, NTPCR, FGF4, PNMA8B, MAPT, IL36R, GPR50, ALK, HNF4G, DAAM1, L3MBTL1, VPS4A, GAN, MOSPD2, NEUROG2,
KCNK16, EEIG1, TNFSF14, PIERCE2, GLOD5, ADH5, CAND1, LDOC1, BORA, TMEFF2, VWC2, SPINK5, CATSPER3, EXOC7, NCAM1, ADAD2, SPN, SIRPB1, FIGLA, CRYZL1, SOFU1, AHCY, TOR1AIP2, WTIP, IQCE,
FGFRL1, CCND3, ALX1, HSF5, LRRC15, SH2D3C, KCNK4, GEMIN6, PAPSS1, PCCA, N4BP1, BCCIP, OOEP, KAZN, PAPSS2, CFAP77, CYP4F22, NADK2, TSKU, ZNF25, EPM2AIP1, OR6F1, LMBR1, SLIRP, N4BP2L1,
CPB2, BAIAP2L2, LTN1, ATXN7L3B, NRSN2, ANAPC5, KIAA0930, EED, CYP1A1, PASK, CDC6, GLT6D1, ESYT3, ANKRD27, CABP2, CLEC1A, CPA5, DNTTIP1, OR51I2, STK25, JMY, NLRP9, GRIK1, SH3KBP1, PIGQ,
TNFAIP3, ITGB3, HIP1R, CES3, NPC1L1, ZNF217, MOB1A, CIMAP2, MIER2, NR5A1, ULK3, ASPM, SPACA1, SNRNP35, XPA, GLP1R, MYL2, CYYR1, LETMD1, GGCX, CSF1, GPR139, CIB2, GALNS, HMGXB3,
SAP18, CCT6B, MTIF2, TEX22, CORO2A, RASSF10, CNPY4, TMEM183A, BMPER, POU2F2, ORMDL1, DBR1, DPY19L2, SYT4, RNF151, ARVCF, SLC38A11, KISS1R, SH3GL3, PNOC, CYTH2, TRIM39, TXNDC2

Low expression (428):
GDF9, ORC6, CCNO, NLRP2, DHPS, NFATC4, PRCP, GZMA, DNA2, UBQLN3, MSANTD1, ALG1, PARP10, PPP4R3B, GDF2, CXCR5, RBIS, GPX6, LOC101928761, TIPRL, RBPJ, MAN1C1, PLEK, ABCD2, HES2,
ORC1, C3, ADGRF2P, CCR9, GPX7, KCNU1, BARX1, GINS4, OR4E2, C12orf42, GLYCTK, C8B, TRIM6, PACSIN3, OTOP1, ADGRA2, OR9A2, CLEC5A, PRAM1, B3GALT4, PSD4, CSNK1G3, OTC, DDX19A, OR2V2,
GBP6, BIRC7, MFRP, ADAT2, AFF1, ASCC1, TEX55, SUCNR1, WASHC5, KRT82, LIN28A, MAGEB18, NRN1L, ATP6V0D2, SNX5, CA5B, GPR174, OSR1, ZNF326, KYAT3, PLEKHO2, IKZF5, FBXO16, GPR18, PRSS38,
ZCWPW1, VWDE, FHIP1A, TNFRSF25, KRTAP13-2, ZNF382, OXGR1, BDKRB2, TKTL2, USP44, SCYL3, GLRX2, PHPT1, CASQ1, SLC25A46, PCDHGB1, HSPBAP1, RAB33B, KLHL31, ZNF175, TSEN54, ADAM11, MED22, PCGF3, PODN,
MTHFD1L, NOX1, UTP25, GLT8D2, C2orf76, CYP2R1, SLC10A6, MOCOS, ZNF608, YEATS4, CCDC121, PPP1R14D, FAM228B, HOXC4, ACYP1, RAB3IP, RIGI, POU4F3, OAS3, GPAM, CFAP57, ZNF770, PTCHD4, GAB2, TSTD1,
C1orf210, SLC35D4, ACKR4, GGT6, ITGB1BP1, SLC22A16, CRYBG3, GAB3, RNF20, SOCS4, BDKRB1, SUCLG2, HMGCL, IGFBP6, CD109, COQ9, SELENOI, CPS1, ZFAND5, GTPBP3, SMAD3, TMEM45A, COQ6, COIL, ZNF8,
ZNF438, SLC37A4, EPHX4, CFP, UBXN1, TICAM2, CFAP91, MAP3K13, TAS1R2, TMEM52B, DPPA5, MYOG, GML, SCNN1B, C1R, GRK1, SLC38A9, LSMEM1, COPS9, ABHD16B, CCNG2, PNPLA5, MCCC1, CCDC126, PRRG4,
AOC3, ZBTB10, ANTXR1, SHISAL2B, TNMD, MELTF, PPARGC1B, ZNF282, KIAA0825, TRMT9B, BMPR1B, PATE2, MAK16, BCL9L, GCAT, PIBF1, ENDOV, NOL10, LIAT1, VWA3B, LRRC34, TIMM21, HYKK, TPCN1, PRR29,
RILPL2, DHX16, MED26, RGS14, NCF1, UTP14A, TMCO4, UFM1, DPP3, CDC42BPG, SHPK, CEP295, OVOS2P, CPXCR1, NUDT5, C11orf97, TMEM170A, MRPL55, TPX2, GPCPD1, TRDN, STARD13, IRF4, NAPSA, KLHL27,
ITGB1BP2, AOPEP, PCGF5, TNFSF13B, TNNI2, STAB2, EGR2, COX11, LRRIQ3, RABGAP1, RNASEH2B, RAMAC, HARBI1, BZW2, PSMG2, USF3, LOC100652824, CLRN1, OSM, SPOPL, ZFAND2B, PDLIM4, PIGO, CIMAP1A, SKIC2,
ARMC3, POFUT4, MLLT10, ETFB, CDC37, MTPAP, CFL2, CTSK, LAMTOR3, ZSCAN30, METTL13, TADA1, ZNF367, NUP133, GNA13, LRBA, RAB4B, TRIML1, CD2, DSCAM, ERF, CDKN2A, TCAF2, ATP6AP2, GARIN5B,
CCDC13, HERPUD2, CSTF1, TMPRSS5, STMND1, NETO2, MRPL53, KRT31, PSENEN, ADTRP, SLC25A37, DCAF4, PDE6A, TMED6, BBOF1, OCSTAMP, NUDT17, ZNF780B, LRRTM3, G6PC2, DUOXA2, CDC42BPB, CD40LG, CLDN14, ZC3HAV1L,
PLEKHG5, TMEM95, SLC7A6OS, AK8, TRIM33, ACP3, PCYT1A, RHBDF2, SACK1H, KIAA1614, ANKRD12, TM4SF4, RHOH, MRPS2, PRDM9, RTP2, NKPD1, FBXO40, SELENOO, GFRAL, GDF10, SCARF2, KCNK6, SCUBE3, C6orf120,
TRIM60, CRTAM, FAAP24, PABPC1, PIH1D1, EHMT2, VNN1, ZMYM1, BMPR1A, VSIG4, TLE6, PFKFB2, CEP57, SCRN3, COQ8A, YES1, DCPH1, CHCT1, ASGR1, NDUFA1, MAN2A1, ZNF354A, PRADC1, PELI2, PIWIL4,
FBXL15, TMEM139, DOCK3, UBE2I, PCDHAC2, GATAD2A, HSPB1, MIX23, CCDC157, ACY3, SLC35C1, LSR, TREML1, TUBD1, ACADVL, SLC4A7, BEST2, ZBBX, TMEM106A, NUFIP1, CRIPT, NCF4, FNTB, POLR2D, ATP10B,
POLH, FANK1, ACTN4, HEPH, PRDM15, INSC, PTCD3, STAP2, FAAH, TSPYL5, POP1, ACAT2, PIPOX, MARCHF1, EAF1, KDM8, MLXIP, CCL2, FAM149B1, TAF1B, SEC14L3, UBTD2, CCL13, ARHGEF37, PUS10,
MOB3C, GRAMD2A, MYO5B, CACNB4, IRF2, ZNF672, NAPG, TMEM225, FBLN7, CLEC12B, PEX26, SSTR3, RPS6KA3, CALU, MEPE, NFIB, ARRDC2, TGS1, RNF185, ARHGAP15, PP2D1, TMEM60, HYAL2, ZNF354B, IQCK,
ZKSCAN3, TRIM28, CFAP251

Set: upper dorsal perifornical nucleus
